Organism: Gallus gallus
Source: Gene Ontology annotations
Aspect: biological process
Evidence codes: IEA electronic annotation

Genes annotated directly (2):
- EIF2AK2 (eukaryotic translation initiation factor 2 alpha kinase 2): involved in, IEA
- KCNK13 (potassium two pore domain channel subfamily K member 13): involved in, IEA

Further genes annotated to more specific terms (30):
PRKD1 ZDHHC12 ZDHHC5 MARCHF5 LATS1 HSPA8 PPP2CB PTPN22 BTK CD36 DHX33 NLRC3 NEK7 BRCC3 PPP2CA LATS2 TREM2 FAM120C CASR MYD88 CSNK1A1 ZDHHC1 P2RX7 CPTP ADCY7
ZNFX1 ABHD17A ABHD8 TLR4 TRIM65

GO term: regulation of NLRP3 inflammasome complex assembly
Any process that modulates the frequency, rate or extent of NLRP3 inflammasome complex assembly.
Identifier: GO:1900225
Synonyms: regulation of NALP3 inflammasome complex assembly
Parent terms: is a regulation of protein-containing complex assembly; part of regulation of inflammasome-mediated signaling pathway
Regulates: regulates NLRP3 inflammasome complex assembly
Child terms with annotated genes: negative regulation of NLRP3 inflammasome complex assembly (11); positive regulation of NLRP3 inflammasome complex assembly (19)
